Set: POLR2AphosphoS5_G1E_mm9_2 (part 3 of 3)
Species: Mus musculus (genes given as human orthologs)
Database: Harmonizome dataset ENCODE Transcription Factor Binding Site Profiles
Set type: transcription factor binding site profile
Association: gene-transcription factor binding site profile associations by binding of transcription factor near transcription start site of gene in cell line
Measurement: transcription factor DNA-binding by ChIP-seq

Genes, continued:
ANGPTL8, MIR24-1, CCDC166, PREX1, PISD, SPPL3, CD72, KIFC1, NCBP2, NCAPD2, SIAH3, FFAR2, NRROS, FAHD1, P2RY2, MIRLET7B, PCDHGA2, ARMC5, FAM131A, COL4A2, AKR1B10, SSMEM1, TM9SF3, HLA-DMB, DRAP1,
NRXN3, TRIM17, RPP25, BTG3, MORF4L1, CCNT2, CEP83, TMEM176B, CRIP1, SYVN1, UQCRB, MAP3K1, AGER, PADI6, PODXL2, DPEP1, DGKQ, LRIG1, RHOB, PTGER1, HRH3, MIR143, WDR1, TRPV3, MS4A6A,
OMP, SYNM, SNORA7A, MLPH, AP3S2, DHX30, LTB4R2, GLRX5, HES1, ERMP1, STK11, ARHGAP39, RFC5, TMA7, LSS, GRHPR, EXOC3L1, C6orf47, CD63, PPP4R3A, SNORD1B, ALKAL2, RAE1, ADD3, TUG1,
ISG15, COMTD1, FAR1, CFC1, SDE2, ELP1, NUCKS1, ZC3H6, METTL22, CFLAR, COX8A, GTF3C6, OR10G3, TRIM11, GEMIN5, ZNF717, TMEM88, PER2, JARID2, XPO5, DGUOK, NANOS1, RANBP3, SLC22A5, SNX17,
ANKMY1, QRICH1, CAMK2A, MOB1A, B4GALT1, TCTN2, SLF1, LIME1, IER3, ABHD5, CLDN12, OSCP1, LRP11, HSPA1B, LRATD1, MROH8, WDR77, GGT5, NR2C2AP, SART3, PRPH, ASB2, SHISAL2B, MRPL21, PCDHGA6,
ALAD, AKIP1, PLVAP, KLHDC4, PSMG1, NGB, TNFSF13, TMEM219, MRPL49, RDH16, MIRLET7I, CBX5, TOR1B, DKKL1, HPS4, AURKAIP1, CRYBA2, DENND2B, HNRNPUL2, MAD1L1, DEAF1, PKP4, PIGB, SLC10A7, ARG2,
ATP5PO, CTDNEP1, PPP1R35, SAMD10, IRS2, HIPK1, ANKRD34A, CD19, MPHOSPH10, ACO2, H3-3A, C1orf56, GDE1, HNRNPC, SBNO1, DTYMK, SLC50A1, DSCC1, ATP6V1F, KRT35, PAX3, DHPS, SNORD104, PRPF3, RPUSD1,
TM4SF5, CFD, OR52W1, FJX1, SND1, ACHE, ATP2A2, MYH11, TET3, CCDC73, UBASH3A, BLVRA, ZGLP1, PHYHIP, BOP1, GGA2, PTPN6, SNORD55, SKIC8, DVL2, DOC2A, HOXA9, IDI1, TAPBP, HNRNPK,
CYP7B1, PTCD2, ZNF335, CCDC71L, GAL3ST2, ATF6B, HOXD11, H2BC26, RNASEH1, YBX1, SOWAHB, PCCA, SLC25A34, DAZL, SDC3, PTS, PARPBP, YWHAH, HMGCR, TNK2, MGAT3, TEKT4, MFRP, CLCN2, YIPF2,
PLA2G4B, CDHR3, ARL6IP6, GARIN5A, SIRT4, GEMIN4, CD300LB, MYL3, TMEM91, MFSD6, TBXA2R, MDFI, HLF, JTB, PACRG, H2AC12, OAZ1, TRIP6, SNRPE, HPCA, ARL4C, HMG20A, KLF15, LZTS2, RMND5A,
POLQ, SIX5, PRPF19, HMCES, MIR3065, TERC, ZWINT, KCTD10, GBE1, TACSTD2, ZNF746, BBS2, SYNJ1, CLIP1, UBAC2, TMF1, ZNF341, SPTLC2, MIR615, PCDHB6, KRT15, PNPLA2, SETX, PUSL1, CKB,
PRSS33, LTA, DYRK4, MAEL, MYBL2, SLC41A3, PRNP, RPUSD3, EIF4G2, SPMIP10, CATSPER2, ICAM1, DHRS4, GID4, MKNK2, SPRY4, ALDH7A1, TNF, ING3, MTNR1A, LSR, FITM2, USP5, PCDHB18P, CLIC1,
H4C13, BAG3, TTLL2, VWA7, ZNF710, NBR1, MIR194-2, CCDC86, CBY1, EWSR1, GALNT10, KIFBP, CMTM1, PSMB10, FARP2, GMFB, ORC5, RPS4Y2, IFT38, MIA2, NXPH4, USP8, FCGR1A, CPNE7, UFM1,
KIT, AIRN, ZNF777, UBE2V2, FARSA, AOC2, SNHG11, UAP1, CCNJ, CCNK, SLC15A4, MAN1A2, MSL1, MTSS2, ACIN1, GPN3, PRDX5, KRT40, RPS6KL1, TGM6, SELPLG, VAV1, OR3A2, PCDHGC5, RFC4,
SLC32A1, ART5, SUN3, LMLN, SELENOH, ARL4A, MCFD2, CDH20, PTGES3L, CUL4A, TMEM114, NEMF, HPS1, CCDC62, DPEP3, EMC10, NECAB2, SNORA52, DEGS1, TGFBR3L, ALG5, ADPRS, EEF1AKMT2, NTN3, NLRP6,
HARS1, DNAJC10, PEX12, PRKACA, RPS24, ERLIN1, MIR496, BGLAP, SULT2B1, CDK5RAP2, WDR82, TCP11L2, MYADML2, GPRIN1, NAA35, DMAC2L, HAPSTR1, PITPNM2, CYBA, MCEE, DLL1, GIT2, DGKH, KATNIP, LIN52,
ERP29, MIR199B, RCHY1, IRS1, HBP1, ATP1B2, DOK4, RCOR1, COL26A1, TUBA4A, TNNC2, ITPKA, PUF60, ANAPC4, MIR499A, VWA8, TMEM240, GARRE1, SNORD35B, OPCML, SGPP1, REEP1, STARD6, NEURL2, ZNRF4,
SLC45A3, XRCC5, CEP104, FBXO4, VAMP8, C1QTNF5, ANAPC1, SLC25A45, TTC16, ODAD4, FLNA, PRPF31, H1-4, ZNF420, POMT1, ARL2, MIR26B, KRTAP17-1, CNNM3, SETD3, PIANP, SYTL1, SYT11, IGFLR1, SOD1,
KRT5, IPO13, PTX4, MPG, SLC5A8, RNF170, MIR106B, TTC34, CRIM1, BANP, UQCC6, NIT1, NDUFV1, RSBN1L, SRP19, MIR483, PPP4R3B, ZNF574, PPARG, MMAB, TEX101, SHF, KIAA1755, KRT75, CYP2W1,
NRBP2, TRIM23, MIR493, RBM19, DERL1, ELMO3, PIP5K1C, ZNF613, ARF6, CFAP184, PLD1, CNP, GUCY2GP, CMTM6, CPNE6, CARF, SLC24A2, FAU, ZFP36L2, SALL3, MATCAP1, RBBP5, CCNJL, MTCL2, P3H1,
ZRSR2P1, IFNL2, LOC648044, RIC8A, DCAF6, TMEM185B, APIP, CIB1, OLFML3, KLHL29, SLC52A2, ABCF2, PDS5A, SRA1, CH25H, MTTP, SELENOK, CLMN, FAM219B, TNNT3, ITGA10, PCDHAC2, IFT54, CCER2, TCP1,
VAPA, ASPHD2, MTHFSD, REEP2, SNORA3A, IL27, SNORD35A, NDUFC2, DNAJC2, RBM42, LRRC57, CSTF1, CD93, COQ9, ATP4A, STK40, CDC26, RPA2, SNORD65, SLIRP, AICDA, DIS3, ETV2, FARSB, EEFSEC,
DFFB, TMX1, PELI1, FAIM, G3BP1, HBQ1, LFNG, H3-3B, SLC66A3, RPUSD4, POU2F2, TBX20, NCAN, HNRNPDL, ZCCHC3, BANF2, UNC13B, NFX1, MIR409, OR5C1, RUSC1, FAM53A, ILKAP, SLC25A25, ECHS1,
DGAT1, ACBD4, SLC25A5, RPS3, CCDC121, B2M, TBC1D22A, TSNAXIP1, PPP2R5C, PTGER3, LCE1D, SRP54, CKS1B, LTF, SPSB3, NUDT5, DAB2IP, NUMBL, NDST1, TMEM52, EMSY, OR10C1, CST3, MAP1LC3A, ID2,
HTRA2, ARFGAP2, SRCIN1, SF1, RNF181, APOD, SSNA1, TTC9C, PROK1, SNRPA, NEFH, TRIM7, RPH3A, GTF2IRD2, ACR, MAP6, GPR31, KCNMB3, PPP2CA, NIPAL1, MPST, ETFBKMT, OSM, UBE2D4, CPEB1,
ESRRA, PRPF4, SLC16A5, DHRS11, SNORA17A, ZFP36, GMNN, PLEKHA2, NFATC3, PKD2L2, BARD1, MIR485, IWS1, TBC1D5, CLCA4, GRIFIN, SNORA17B, DNAAF2, FDXACB1, GALNS, METTL6, TRMT1L, CEMIP, RBL1, TLX3,
ESYT3, LARP7, PDE11A, OLIG2, DRD5, RPS19, MAP2K3, CHD4, TMEM14C, PFKFB4, MIR339, CNOT9, RP9, HOXC5, MINPP1, DUSP2, TARBP2, ZNF433, OS9, LTB, KCTD8, SLC4A11, HNRNPAB, NMRAL1, RNF19B,
CLPP, TNPO2, P4HB, ZNF248, FZD7, KRTAP5-4, OR13J1, ZDHHC11, CERS2, SLC6A9, TP53, DDX23, MRPL1, PAQR9, AIPL1, KICS2, SLCO4A1, MPHOSPH9, DLGAP4, H2AC21, PEMT, MED22, LENG1, CLCN1, SPTB,
SUPT6H, PHF2, PEX11B, EIF5A, SREK1IP1, PHAF1, NT5DC3, STAT6, CBR1, SLC8B1, HJV, CCDC33, ST6GAL2, MMRN2, PIP4P2, EIF3B, CCT3, PCNA, ABRACL, APOBEC4, GIGYF2, TMEM176A, ADORA1, ZBTB42, KIAA0040,
ANKRD16, SNORD1A, ARL6IP1, USP16, GNPTAB, TM6SF1, RIMBP3, GLO1, MDK, KCNE4, MKI67, NT5DC2, SEMA5B, SNRPF, AIMP2, LDB3, BMAL1, ARL8B, NDUFA10, SH3BP1, IMPDH1, HDHD3, TGFBRAP1, RAMAC, TCEANC2,
CNOT6, RAPGEF6, C1orf35, CYP8B1, RPSA, ITM2C, PCM1, MBD5, RPL26, TATDN1, FAM220A, AMDHD2, ZBTB2, PLIN4, EGR4, ZNF319, RPL35, C7orf25, TSC2, MYBPC3, WDR24, FNIP1, PSMG2, BET1L, ACTMAP,
TBC1D9, MAFG, NCKAP5, SMC4, SURF2, WDR38, TSC22D1, CIAO2B, ME3, SNORD95, TMEM119, PLEKHA4, LRRN4, HMOX1, CD109, NRDC, OBI1, PACS1, RBM15, RAPSN, COPB2, ATP2A3, TINAGL1, YBEY, ASF1B,
DNAJC6, USP11, INTS12, RAB24, CYSRT1, COX7A2L, RAB20, UBQLN1, PPCDC, PAXBP1, FZD5, LSM7, PCDH12, NOTCH4, MRPL24, KRTAP16-1, PAICS, PIM3, THOC5, PACS2, RHBDD2, TEX22, RIN1, CHTF18, HSD3B7,
KISS1R, NOXO1, OSGEP, ITGB3, HSPA4, SLC39A7, DCTN5, ATG3, GRB2, ITFG2, ABI3, CMC2, FLCN, SETD7, DYNLT4, IZUMO2, PLEKHG4, XPO7, AHI1, SULT1A1, HDAC7, HUS1B, NF2, RGCC, CFAP161,
ZNF91, RPL10, C20orf96, USP42, C11orf96, H2BC9, INTS1, DHX35, DAZAP2, LOC102723545, LYPLA1, TBX10, GRIN2A, GMPS, RPL23, ROMO1, SNORD87, SPAG1, ZNF627, WDR18, SRC, ORMDL1, MRGPRE, TMED5, TRMT6,
FGD2, RAMP1, NDUFA9, OIP5, LRRC55, FOXB1, PCDHGC4, RFX3, TMEM208, GPATCH1, GPBAR1, MAPKAPK2, SNRNP70, NAA60, FAM174C, PILRA, USE1, FHL2, CDC42EP4, NEK1, DARS1, HLA-E, ATP2B1, MIR96, PPM1G,
PCDHGA7, DYDC1, MORC3, DYNLL1, GTF2H2, SENP5, PAK6, HSPB2, KRTCAP3, RPL7L1, FAM110C, MIR219A1, ABHD10, CRABP2, SP8, SNORD12, STAT4, SKP1, C1QB, REEP4, FBXL2, UBE2J1, LRFN2, CCDC9B, DGAT2,
METTL26, WFIKKN2, TCERG1, C7orf57, HNRNPL, PIAS4, TRIM58, RASSF5, RAD50, ERGIC2, CRYZ, PRMT1, MIR449B, ANKRD28, TREML2, ADGRG3, CRADD, RSPRY1, ROGDI, MTERF4, SAV1, CCDC17, MAGEB3, OTUD1, RASGRP1,
UXT, CRY2, AGXT, KRTAP3-3, SEMA4D, VASH1, PARN, SUZ12, GTF3C1, NPC2, WDR27, LAS1L, RPS8, LGALS8, ASB7, SH3YL1, MIR802, ASB6, CPOX, BRD4, HOXB5, ZNF831, KNCN, PLXND1, ZFHX3,
KHDRBS2, STRN, ACTR2, ABHD1, RANBP10, MIR5100, HSPA12A, CERS3, DNASE2, LTK, KBTBD13, RPL38, KCNC3, TERT, CHD1L, DUSP28, DHFR, SCN4A, BRME1, CASKIN2, DYNC1H1, SRSF3, PCGF1, SPAG7, SLC4A4,
DIP2C, KCNK7, PMM1, GADD45A, GGNBP2, PFDN5, HDAC10, NDUFA7, KIF26A, SPPL2A, HMGN3, HRH4, H2AC20, METTL23, UNK, PIP4K2A, DDRGK1, GPR39, SLC12A6, WNT16, SLC26A6, ASPNAT, APMAP, USP32, CHEK1,
GCN1, CUL7, KCTD12, PSPC1, LMBR1, PRDM14, PFKL, NARS1, COX5B, TYW5, ATXN2, KIAA1549, SEC16A, NBN, ATP1A3, MTCP1, ADRA1A, RWDD2B, HAS3, NCAPH, PRKN, ZCWPW1, SUMF2, VMA12, STAB1,
PIK3R2, ARHGAP8, CIC, ZC3H10, SYNE3, ZMAT2, FREY1, CANT1, FUT7, DENND4B, RPS20, CHRAC1, FAAP20, HRCT1, NAXE, PPP1R12B, METTL3, ATG16L1, MAP1B, ING2, FOXL1, ARPC1B, PHLDB1, TSSC4, ALKBH1,
TCIM, FTSJ3, WHAMM, GNMT, TOPORS, ADRB3, LRATD2, PKDREJ, MDH2, OAT, ZFAT, PPIB, PTPRN, DEDD, CD47, ABRA, SNORD15B, KCNK16, COASY, CSNK2A1, LMTK3, ATRAID, S100A4, AKAP5, SOWAHA,
TYK2, ACTR3B, PTPN18, TRPC6, MYBL1, DRD4, LAPTM4A, ZNF236, NDEL1, TMEM70, TMEM64, OGG1, TUBG1, NTAN1, AFMID, SMARCA2, STOML3, PHF13, CMKLR1, CALM2, CORT, ATP2B2, RFX4, GLG1, CCL20,
GPR88, DNASE1, PYCR1, RPS2, ATL3, ZNF451, ACADM, AP4S1, SLC28A1, SIK2, SLC26A11, RNF168, KLF6, TUFT1, LONRF1, PPID, GPR19, GLT6D1, KAT7, IGFBP2, BCL7B, PPP5C, SPARC, CRYZL1, CRIP3,
LRIG2, PPP1R7, UCN, MLH1, TMEM143, MMP14, FXN, TP53TG5, CSHL1, MUC20, NT5C, HPD, SLC25A46, ANKLE2, RBM44, MICALL2, FSCN3, MYCBP, BOLL, RUVBL2, RNFT2, NSUN2, GPR108, ZMYM5, FBLL1,
TMEM135, ING5, KCNA10, KIF21B, KLHL7, RPL21, SAMD1, MRPL17, MIR425, SNRPD1, MRPL54, PRKCSH, MIR183, CENPB, GPAM, STPG3, ZNF773, FAT4, ZNF202, SCRN2, FCF1, RAP1GAP2, CSNK1E, ZNF384, WEE1,
F2RL3, CFDP1, ADAMTS15, INSM2, ERCC3, SYCE2, WNK1, GULP1, IMPACT, AQP7, ATP6V0A1, SLC18A3, NRF1, GATD1, C5orf22, KIF23, CALM1, ATOH8, TIGD5, PCOLCE, HTR4, PCDHB11, C20orf173, SPATS2L, RHOF,
PCBP1, SAP25, POU4F3, SNURF, GABPB1, LRRC25, UPK2, ARL9, SPAG5, DPPA5, TMEM59, UBE2G2, MAU2, TGIF1, FAM120A, BTG4, EPHA6, GZF1, ZNF189, MBP, TELO2, PAXX, IGFBP4, ARHGAP11A, ABTB2,
PIH1D2, GMFG, PDE6D, RIMOC1, TTC4, GPC5, MRPS2, MRGBP, KLHL33, SIPA1L2, SHANK3, SNORD93, IRF9, MAFK, MTIF2, SCYL3, PRR3, TEX12, FBRSL1, LILRB3, CST6, TPP2, PRPF38A, TUBE1, LMAN1L,
RGL2, BTF3L4, INTS11, IGLON5, GP5, ZFPM2, DST, MIR412, KDM5A, RABL2A, H2BC7, CEP295NL, FTO, YPEL3, WASHC4, SIRT5, TEX44, MIR130B, PPP1R14B, HNRNPR, RPS17, SOX21, DUOXA2, CDK10, CDPF1,
CORO2A, KIAA0319, KIDINS220, C17orf58, CLU, CHPT1, RPL3, HNRNPA1, UNC93B1, LYSMD2, CDK16, CHMP2B, KCNQ1OT1, SEMA3G, AVPR1A, KRTAP9-1, CIT, EGFL8, CD68, HSF2BP, CALHM1, PSIP1, NRN1L, NPM2, ABHD14A,
SLC31A1, UCP3, DIO3OS, GHITM, HPS6, FCN1, H2BC6, CTSA, EIF2B5, SLC7A5, RELT, ITGA2B, UTP14C, NIF3L1, IARS1, CLCN3, GRK1, ROCK2, KY, MEN1, MIR665, PCDHGB6, CAVIN1, GPR137B, CATSPERH,
TDRKH, GPR20, NSRP1, DCUN1D2, CTDSPL, SLC13A5, NINL, MLLT3, CIPC, MKKS, MZT1, WSCD1, RAC3, CNNM4, MORC2, USHBP1, MRPS25, UNC13D, THBD, PHLPP1, CD14, SPHK2, NOVA2, CNFN, YLPM1,
SLC66A2, ANG, C1RL, NMU, ANKZF1, POMP, VLDLR, GUCY2EP, C6orf163, B3GALNT2, TMEM131L, GADD45GIP1, OR3A3, TUBGCP4, PATZ1, ATPSCKMT, PFN3, SRP9, ESPL1, SGO1, CCHCR1, ZNF346, NEAT1, PSMC1, ID4,
MITD1, ETV4, NDUFS3, MLLT1, ABCC10, ZNF726, SAP30L, TRIM16, CA12, PTTG1IP, GCHFR, UCKL1, TIMM44, NELFA, CHCHD5, ZNF513, ERBIN, ETFRF1, TRAPPC6B, H2BC13, MSI2, GPR152, GJA4, H3C4, MUC4,
TBC1D17, CACNA1S, SAAL1, FAM117B, MYOM2, MANF, DOHH, ERO1B, SRSF7, EEF1A1, LMNB1, ATRIP, NTHL1, RNF187, CALML3, CCNT1, ZNF566, UBE2L3, PIM1, MKX, ANO8, TOP2A, LARP6, GRAP2, PREP,
KBTBD11, SLC35D2, USP48, PLEK2, FFAR4, SOX4, CNNM1, STT3A, ANKRD13C, WDFY1, SLC61A1, LGALS4, GPX4, TAOK1, LGI4, LDHA, DDX42, DAP, ZNF800, KRTAP5-3, APPBP2, OR6B3, RXRB, SYCN, GAMT,
NDUFB9, SSBP4, TMEM69, IL10RB, SLC38A12, HECTD2, YTHDC1, SPIB, RALY, FAM53C, KLK7, RHBDF1, ZNF511, SLC7A6OS, CAD, CRYGD, TH, FGF6, CEBPB, MFAP3, ABCA3, SNORD100, WDR20, CISD3, SOST,
PTPRU, THUMPD1, PTGER2, UROS, F10, MSH4, SSTR1, EIF5, OTUD6B, GCDH, KIAA0319L, DNAI7, ANTKMT, GTF3C3, ADSS2, TOGARAM1, PPP1R10, TBC1D7, ZNF207, HORMAD1, THAP2, MIR379, RSRC2, FAAP100, SSH2,
PARS2, JDP2, KCTD16, PIGU, BTBD16, MATN1, RANBP17, CTDSPL2, CTCF, SH3BP5, ERP27, EHMT2, FOXN4, ARHGAP35, TMEM163, PRP4K, LRFN4, BORCS7, TBC1D24, THAP7, TNRC6C, SLC3A1, AGPAT4, MRPL2, HACD2,
TRPV6, FOXN2, RAP2A, COQ8A, HTR1B, NMBR, HTR5A, ANAPC10, PARM1, RGS9, CLSPN, HSF1, YKT6, COX7A2, CD101, TNFRSF8, NPPC, OPTC, SNED1, MIR1224, FBXL6, TFEB, H2BC1, KANK2, ATF3,
MTCH2, MOCS3, ZNF669, ATAD3A, H2AC8, RNASE13, CD33, FMNL1, GPR180, CCDC154, IPO8, SLC46A2, BZW1, PDF, ATP6V1G2, CDH5, STK36, TAF9, RNF149, ZFR2, MBD6, DSN1, DCAF5, PRPH2, TXNDC11,
USPL1, PALB2, TAF1D, MIS18A, E4F1, RMDN1, LCN8, GAPVD1, RAB25, JMJD4, NUP88, FFAR3, PXDN, SIAH2, CYB5B, PNP, PLA2G4D, NADK, KLHDC1, AHSG, NUMA1, ELF3, NSFL1C, LAMB2, BRAT1,
BYSL, TSSK2, PTMA, BLOC1S6, SLC35E4, ZFP82, ZNF219, NUDT17, MACROD1, BUD31, TIMM9, MANBAL, ZNF23, SNX14, AP1M1, CCNL2, GRK5, TMEM38A, LRRC28, TAF12, DSCAM, IDUA, AGPAT5, NAAA, ALDH18A1,
CSRP1, MYL12B, ADSS1, AIRIM, TRIM35, KREMEN2, PRDX2, YWHAE, SSPN, ANKDD1B, TRIM8, MIR181D, OSBPL7, GRPEL2, TNS4, LRRC3, ZDHHC3, MTFR2, SDHA, GMPPA, CYTH1, SLC25A47, ETV3, JAK1, PYURF,
TMEM44, SETD4, SHISA9, PRKACB, NIPAL4, EXOC8, SON, FBXO24, DHX16, RNF216, DCK, COPS3, CAMLG, CAMK1D, HIPK3, BANF1, UBXN6, GSTM1, ORC3, EPM2A, CD5, TBC1D9B, LENG9, TFAM, ZNF689,
HYPK, MTF1, TCIRG1, IL2RB, TMEM209, GSDME, CACTIN, PPRC1, PHETA1, PTPN1, PPP1R15B, PRELID3A, ADGRB1, PRSS57, DENR, NPBWR1, SLC7A4, GNAZ, GARIN3, URGCP, H2AC13, EMILIN2, FGF14, KLC4, FUBP1,
TGFB3, EIF2A, SRM, EIF4EBP1, KCTD21, IFITM5, CDHR5, ZFPL1, MIR33A, PITRM1, SLC35A4, PCDHB19P, COL6A3, B3GALT6, BSDC1, QDPR, OR2S2, CHCHD2, PHC3, EPHX1, RPS12, SHBG, ACP5, DDX1, RPS27,
MYO19, CCNE2, PSPN, PDE2A, ECPAS, ZNF827, PCDHA1, HAGHL, HNRNPUL1, SCAMP3, PPIL4, LRP8, TMEM130, EIF5B, TMEM186, TENT4A, REXO2, CHMP2A, CLN8, KCNV2, UBC, CCNQP1, GPR150, HELLS, TRPV1,
MTMR12, PCDH7, BAZ1B, NOP14, PCYT2, BIVM, MIR126, RNF135, TMEM184A, BTBD17, FEM1B, APEX1, SRSF2, TDP2, SLC11A2, AFTPH, MIR541, FLNC, ADAT1, EHD1, DGKB, CCRL2, CEP350, L3HYPDH, GEMIN2,
LPAR2, BDKRB1, CCDC69, RILP, CPTP, CTNNB1, COX5A, PCBD2, ZNF428, CTC1, SUMO2, EEF1G, SLC35E2A, MAD2L1, ABHD12, IL17RC, ZFYVE16, CILP2, SCAND1, CCDC28B, TWNK, CFB, CDKN1A, MPHOSPH6, WDR81,
ATP5MG, MRGPRF, RO60, CTSD, SNORA70, PARP10, SNX19, ERG28, DPH2, TXNIP, PHETA2, JUNB, ENTPD6, MUC1, SCARB2, COPS7A, ZBTB25, GCFC2, LAMTOR4, RRP1B, FKBP6, PYGL, ZNF496, SLBP, STIMATE,
OR10H1, CD302, TMEM161A, GLIPR2, KRTAP10-7, LY6K, MCUB, TMEM62, CIRBP, GAS5, C2orf76, HELZ2, TUBA1C, ATIC, IQCK, RNASEH2A, KIF7, CEND1, RTKN, KLHL35, SLX1B, NINJ1, CLCNKA, TIMM23, SLC38A6,
P2RX4, GLTPD2, MAST3, TERF2IP, BLTP3A, OXLD1, FETUB, DIAPH1, CACNA1B, PARL, PLAUR, HSPG2, SF3A2, FAM181A, SLC38A10, C1orf174, EPB41, PYGB, VPS37C, HOGA1, H4C8, ENPEP, CCKAR, TLCD4, C1QTNF12,
SGK1, ID3, ERF, SEPTIN2, VANGL2, DAD1, KCNG1, ZFAND2B, CRYAB, MRPS30, TUBB, ISLR, PNPLA1, SERPINA9, PTRH1, LEFTY2, AP2M1, KCNF1, MRPL57, TXNDC16, NDUFB8, DNAJC27, ROPN1L, CYP2U1, HSPB3,
DHRS9, PCDHB7, PRDX3, KMT5B, FASTKD4, CFAP91, ITGA11, SGCD, POLDIP3, G2E3, SYF2, RBM6, ISOC2, SDHAF1, THRAP3, TNFSF9, KIF5B, RHOC, CABP4, COQ10B, RETREG2, RNU12, SEC23A, TLCD2, ELL,
PAXIP1, ANKLE1, KLF16, RUNDC1, CPLX1, DTWD1, FOXRED2, ATF7, MCM6, CAPN9, SHC3, PTOV1, E2F2, MROH5, TRIAP1, NADK2, NKD2, AKAP8L, GLYR1, ARPC4, MLX, LRRC24, RHO, METTL13, SMIM5,
ALDOC, RFC1, GPR84, HTATIP2, NCKAP5L, TRAF3, LAMC1, IL18BP, LGALS3BP, CKS2, SNORD34, DNER, FKTN, MGME1, PEX6, GALR1, STT3B, CNN2, DAW1, IFNA6, LDAH, GALNT5, TACC2, B3GAT2, LIF,
TRIM33, EPPIN, SNORD43, CAVIN2, ZNF148, PCDHB15, C1D, ACTR1B, ITPRID2, E2F3, IL34, MIR369, KCP, TMEM230, ENTR1, GPR37, FAM178B, FBXO25, FASTK, PIK3R3, SEC31A, GBP7, PIGO, GNB2, CDK12,
MS4A13, AADAT, PRPF40A, PRODH2, SNW1, LRRC47, PHRF1, UBR4, TMEM268, C3orf18, STAT5A, NFE2L1, PCDH8, UTP18, SHANK2, FGD6, PACC1, FOXJ2, AHCYL1, SNORD2, GSG1, PUS1, RB1CC1, ASB18, PGGT1B,
TUBGCP2, DBN1, BOLA1, PIGG, VWCE, CCDC97, MLEC, PKLR, B4GALT7, C1orf74, ADPGK, NCDN, PFAS, HS3ST6, PLPBP, RAB3GAP2, FMOD, LRP2, SUMO1, SNCA, CCNE1, ISG20, ATP6V1H, ZBTB44, LRFN1,
C18orf54, PTK2B, IL17RE, HECW1, METAP1D, POLR2H, BBLN, NEU2, C3orf70, FBXW5, DPM3, MRPL4, NOCT, EDNRA, TCF7, DUT, TVP23B, ZNF184, CRNKL1, ZMYND19, FADS2, SEC11C, PPP1R37, PTTG1, C1orf50,
TXNRD2, PHF5A, SCAMP4, PIGH, TAPT1, MIB1, MRPL15, RPP21, PSMC5, IFITM2, GFER, DNPH1, ADGRG1, BUB1B, MAD2L1BP, SLC16A6, NCOA2, SEPTIN8, UCHL3, SREBF2, EIF4E2, NFKBIL1, PURA, NPM3, NHLRC4,
HMGB1, KTI12, KRTAP1-3, BIRC6, STYXL1, NCK1, RPL9, SPNS1, MIR192, UBE2A, ITGB1, RAB3GAP1, BDP1, ANO9, ARL10, EPRS1, KGD4, VPS37A, DDHD2, NTMT1, INTS3, USP20, DCAF12, CRYBB1, DDX59,
RPL41, RPL27A, CISH, NKIRAS1, ZNRF1, YDJC, AJM1, MRPL42, NPHS2, SETD6, GFRA3, MIR212, ACTR5, OXSR1, TMEM248, XKR5, ALKBH5, RAD51AP1, RFESD, COG4, N4BP2, MIR323B, AGAP3, ZMYM2, KRTAP7-1,
TRIM41, DPYSL4, MFSD12, MATR3, LAMC3, C16orf95, CARD9, TLK2, NOL11, DUSP16, SLC16A10, TMEM270, FAM107A, PPA2, TUT1, MAPK1, ABHD8, LRCH4, MORN5, SP2, VPS16, DDX21, ECI1, HILPDA, IHH,
CCL5, PIK3AP1, CCDC117, SNX18, SARAF, IRF2BPL, MNT, SLC25A28, SLC43A2, FCER1G, TSPAN31, ZNF394, TIAM2, SRRD, PSMD5, KMT2C, MUS81, EXOSC7, HES6, MON1B, DRC9, NCAPG2, CBLL1, GPR37L1, PKP1,
MTA1, TSC22D2, CYP2S1, NUDT18, DKC1, EIF3G, RABIF, MRPL23, SELENOW, TP53I11, SRSF4, ASCL5, TMEM223, RPL10L, SMARCB1, CX3CR1, FNDC5, BCL7C, NOBOX, INO80D, HLA-DMA, SPP2, HAUS5, CHRNE, C20orf141,
SBDS, NOP2, PGM1, PTCRA, RAVER1, CXCR4, PAF1, MCM3, SNORD68, ZNHIT2, DRG2, PAPOLA, TSR1, TRMT112, MCRS1, EBI3, EFNA3, APBB1IP, ATP6V0B, MAP3K14, MIR770, DNAJB4, HNRNPU, EIF5A2, YWHAG,
RSPH6A, ATP5F1A, FBXO6, ARHGAP30, MIR18A, TMEM120B, ZBTB48, KCNJ3, RPL7, GRK4, CDR2L, NDUFS1, APOBR, DYNC1LI2, PCDHA11, HSPA9, BRF1, SNX13, PEBP1, D2HGDH, MAFA, EPM2AIP1, NDUFB11, SLC2A7, TUBGCP6,
PLSCR1, PSD2, CDIPT, WFDC8, SHQ1, MYO9B, EIF2S2, SLC9A2, EFCC1, PARVB, SERPINE1, DNAJC8, GTF3C4, BAMBI, LRRC1, ARHGAP45, PRCP, MIR877, HLA-DOA, CYP4X1, SLC8A2, RPN2, ARID4B, OSBPL8, HOXB13,
THUMPD3, KCNK13, RETREG3, GCSH, METTL17, TPCN1, NTSR2, THOC3, FBXL22, ANAPC11, CHP1, DPP3, OR6B2, LYPLAL1, TMC6, IFT70B, SPAG16, MACF1, POLDIP2, KRTCAP2, USP22, MIR1193, SYT13, PADI3, DDX41,
NFKBIA, CDCA4, S100PBP, TMEM147, JPT2, LASP1, ALDH9A1, FBXO11, PRKAR2B, ZNF780A, MRI1, MMADHC, CRYM, ZBTB40, RAB21, RHOJ, VIPAS39, PTCD3, KDM6B, MIR431, MIR138-1, SPATA20, KSR1, MTMR10, ACKR2,
ZBTB45, PCDHB3, ACBD5, NRG1, S100A16, DDHD1, FEM1C, KIF1A, ESPNL, SLC6A11, SPG11, SLC6A13, H2BC27P, PAFAH1B3, CFAP298, PUS7L, STAT3, SIN3B, ATG101, DELE1, JAG2, FAM53B, MRPL50, KLF10, IL4I1,
MCTS2, METTL8, TEKTIP1, BTBD6, TKTL2, ITPR2, MAFB, TMEM198B, UTP4, SNORA44, FGF23, DNAJB8, TOMM20L, DDX39B, CFAP53, OPN4, OSBPL9, ST3GAL4, BHLHA9, FAM120B, NCOA3, GUCA2B, BRD10, ELL2, DHRS7,
XRCC2, FAM161B, CPEB2, H3C6, KNDC1, GSTT2, MIR449A, PLPP5, ZNF174, FHAD1, ZNF770, SLC35E1, COQ3, CYP26C1, FNDC10, SMARCC1, NUSAP1, NUDCD2, SACK1D, MTSS1, ATXN7L2, LHB, CRISPLD2, PRSS55, SLC49A3,
AMZ2, GON4L, DPEP2, HAX1, PLPPR1, MAP2K5, SCN5A, CTSE, FBXO41, BLTP1, UQCRC1, ASB10, CDK19, ZMYND12, ELOVL1, LOC100132146, UBB, DUSP12, ESYT1, TRMO, GATAD2A, GPR21, LIG1, CATSPERD, NMD3,
ZAP70, CHTOP, DNAJA1, WNK2, PLK3, AREL1, ESCO2, COL4A1, UBE2Q2, PCDHGA5, SMURF2, SLC43A3, PCNX1, PPL, RNF41, SLC60A1, LRTM2, NEURL3, COXFA4, COQ6, TMEM267, TRIM15, CDC42BPG, HS1BP3, PLEC,
EGFLAM, CNMD, PROB1, OR2AK2, AVP, NXPH3, KPTN, CLPSL2, EN1, CHD1, TMEM134, MIR762, INTS6L, OSBPL1A, SNRNP48, UBALD2, DIS3L2, TTF2, PADI2, STIP1, ZSCAN29, PSMB4, UBE2B, DACT1, HHIP,
DCHS1, H2BC3, MS4A15, SYNPO, LETM1, MBD3, TLL2, CDK11B, GABRB1, JOSD1, TPST2, ADAP2, THOC1, TMEM229A, SLC7A1, PER1, NASP, SPATA22, TGIF2, ANKK1, GREM1, NALCN, CD300LD, GPS1, EIF3L,
ZP3, WDR5B, ABTB3, ETF1, NEXN, SPINDOC, PCNP, KLHDC9, TBC1D13, CREG1, SMC1B, BTBD9, DNAJC28, TRMT61B, ZNF266, FOXK1, ZAR1L, RAN, ACADS, GPR18, SMOC1, CDKL1, XRCC6, OGDH, RAD1,
DCP1B, CAT, ARRDC1, IAH1, PHB2, INA, LAPTM5
